# ZHX2 (zinc fingers and homeoboxes 2) (part 2 of 5)

Organism: Homo sapiens
Source: GTRD 20.06
Method: at least one ChIP-seq meta-cluster of the factor in the promoter, -1000 to +100 bp from the transcription start site

Bound genes, continued:
H2AC25, ENSG00000228839, GDAP1, RPRD1B, CHD3, GNAL, NDUFV2-AS1, CFAP91, FIGNL1, NRDC, COX6B2, MCF2L2, ENSG00000174840, NASP, NDUFA11, ENSG00000245768, MOV10L1, TRIM16, OSGEPL1, BCL2L1, AC010487.3, CANT1, ACD, CPSF7, ZMYM4,
NOSIP, MIR5189, TUFM, FAS, ESYT2, MIR4525, SUMO2, GPR35, GPC2, ZBTB20-AS1, CNTLN, POR, AEBP1, LGALS8-AS1, KCNJ4, SPACA9, SNX8, LINC02897, HNRNPK, ARFGAP1, DUSP16, MIR7-3HG, MCAM, LINC00334, FAM174A,
ENSG00000279689, LNCATV, AC073046.1, B3GALNT1, ATXN3, EI24, NANS, SDF4, GRK3-AS1, PCNX2, RIPOR1, HIF3A, LOC101927702, UMPS, USP3, GOLGA7B-DT, KDM5A, ENSG00000217801, SSTR5-AS1, CCNJ, ZNF532, HPRT1, TBX2, PDZD11, GPAM,
GSR, DHX36, ARL6IP5, AC078850.2, ABCC10, MANCR, PFDN6, SAT1, ATOSA, MIR4754, DUSP1, RPAP1, EXOSC9, ENSG00000238290, PAIP2, LONP1, AL590714.1, LYSMD3, ENSG00000275038, SAFB, PLK2, MARK3, ADGRF3, WIF1, JRKL,
IL6, DNAJB12, CTSA, SLC9A8, AKIRIN2, RNF168, ENSG00000260828, SYNGR3, AC104506.1, ENSG00000225746, SOWAHA, JARID2-AS1, ARL14EPL, CPEB1, DPYSL3, ENSG00000236153, C10orf88B, MYO15B, TIMM22, PPP1R35, STEAP1, ZNF205, RPL39, ARFGAP3, SCD,
PIGU, MRPL28, TMEM39B, SLC38A12, COX7A1, ENSG00000229367, ENO3, MRFAP1L2, PLXNA3, TBC1D1, HOOK2, ZNHIT3, ENSG00000256591, ZNF513, TRIR, TMX2, LRRC37A6P, PRPF19, ENSG00000268061, DNAH7, MGLL, MGAT1, IDI2-AS1, APRT, SFPQ,
FBXO22, SSBP2, TMPPE, CSNK1G3, TRAIP, AC112219.2, LINC02608, PICK1, IL17RC, GIHCG, ENSG00000254363, FTH1P29, XXYLT1, DRG2, HAS2-AS1, PDS5A, RNU5A-1, MED20, CHTF8, ENSG00000233008, HEBP2, LAPTM4A, RN7SL477P, DDA1, ZNF45,
C4orf46, ENSG00000278077, SNUPN, TCHP, MBNL1, KCNA7, TRAPPC9, TAF15, TAF5L, CYP1B1-AS1, ENSG00000151067, TM4SF4, MPC1L, LINC02722, ZNF589, NFIA, LRIG1, ENSG00000283201, SIX5, RASSF4, LINC01347, AKR1A1, PSMC1, ART5, PIAS2,
FAIM, GP1BB, TUBB, SHANK1, ENSG00000230955, LHX3, MIR548AL, UBXN6, LSM6, AC099524.1, CSNK2A1, HEMK2, NELFB, EXOSC4, C1QL4, FOXN2, DHFR, ENSG00000257097, BUD31, TLK2, PPP1CA, SLC2A4RG, LRGUK, BAX, NIPSNAP1,
SPINK4, C19orf67, EIF4H, CNIH2, BACC1, NUP93-DT, KRT80, ENSG00000259687, STT3A, LINC01285, EEF1D, AKAP3, TRIM52, LOC124904544, KATNAL2, CRYBG1, DAAM2, LHX1-DT, ARID1A, TMEM132A, CREB3, PSTPIP1, POLRMT, SLC31A2, SMPD1,
GALNT15, ZNF776, HDAC1, HADHB, TRAPPC6B, MRPS10, AK2, AC078777.1, NALCN-AS1, B4GAT1-DT, STAMBP, ABCD4, MRPS15, HPGD, CDCA7, BAIAP2, MNS1, C17orf58, PLCE1, SLC22A16, RAD21-AS1, ENSG00000235636, POMT2, EIF3H, MTCP1,
DNAJC30, AC113189.1, ZNF181, LINS1, ENSG00000276302, DDB2, PAQR8, ARHGAP1, TPST2, COMMD2, SLC25A44, MARCKS, ENSG00000246982, ATP6V0E2, C1GALT1C1L, RBM28, RUNX1T1, NAXEP1, COMMD6, PATZ1, SMIM32, PLA2G4D, ENSG00000272657, RGCC, EIF2S3,
APBB1, CETN3-AS1, ENSG00000177418, VPS26C, TSPAN33, RFX3, ENSG00000227706, LOC101927708, PGM2L1, TMEM245, SRXN1, ENSG00000262434, CEP350, VPS29, TFB2M, EIF4B, AL161772.1, CTSC, HMBOX1, EHD4, ENSG00000233396, FAM114A2, MNAT1, ENSG00000265897, KLHL2,
KHDC1-AS1, PSCA, MCM8, GNRHR2, AL451085.1, RPS28, FZD3, ENSG00000231793, NDUFA6, FAM184A, ZNF362, ENSG00000279491, HPD, HCFC1, ENSG00000265982, GRIPAP1, IGDCC4, MTRR, TMA7, FZD10-AS1, PLEKHN1, KLF4, ESYT3, TMEM167A, PCNA,
ARHGEF1, NDEL1, SNRPF, ANKRD13A, RNF19A, DIS3, CAPN15, ABCB10, ENSG00000262587, NLRP2, LLGL1, OTUD6B-AS1, SRRM2, SNHG11, RSPH6A, ABCC12, CD63-AS1, PCBP1-AS1, ENSG00000242073, RAI14, EIF2B3, AKAP17A, ATAD3B, PPARA, ENSG00000258539,
PCGF3, SLC2A1, ATP5PF, H4C8, ENSG00000225642, RASGRP4, SPEG, POGLUT3, SPIN2B, KLHL21, ENSG00000178636, AC245052.1, DTD2, ENSG00000283299, KCNQ3, UBR3, TMA7B, ENSG00000186301, ENSG00000283138, ATF4, NDUFV3, CDKL5, THADA, ENSG00000215237, ICAM1,
SNORD42B, GTF2IP12, ZNF74, ZBTB26, XKR6, PUS10, AC022182.1, IDNK, MANF, ENSG00000240006, PRKD3, ADPGK, NDUFAF4, AC104063.1, NIP7, ROCK1, AL162386.2, YPEL3-DT, MTOR, RNU6-728P, COPS8, GDF15, MIS18BP1, DONSON, PODXL2,
HOXB-AS3, H2BC27P, PARP12, TRAPPC12, ATG4A, GBF1, CCDC138, FKBP11, TST, MYG1, TRIM4, C3, LOC100420011, STX18-AS1, PDCD2L, SAP18, ARFGEF2, TRAP1, ENSG00000269547, TMEM82, GSS, ELK1, ENSG00000283189, ANKRD12, ENSG00000237398,
STIM2-AS1, GRK4, ANKFY1, VPS11, AC007250.1, ALG8, SCMH1-DT, SUGP1, ENSG00000260342, ZFP36L1, LZTR1, GAP43, AC073896.4, ARHGEF4-AS1, AC005614.1, CACNA2D1, PIAS1, EFHD2, ENSG00000259251, USP44, LOC102724178, MPHOSPH6, YBX1, ENSG00000231188, ENKUR,
SYP, DYNLRB2, ENSG00000232273, MTPAP, PATL2, WDFY2, MAPK3, ENSG00000283233, ADIG, GINM1, LINC00605, RNF14, SMIM1, ATN1, CCDC57, ISLR2, SLC35D2, ENSG00000234685, GOLM2, TRIP4, PUS7L, EXO5, LOC105370103, METTL26, SGSM1,
ZER1, AC099343.2, MEF2C, BCL3, ICE2, ENSG00000186184, F12, AC009961.1, ERMP1, APOOL, ATP13A1, INAFM1, RASGEF1C, PCDHB7, POLR2H, SLC71A1, LRRC43, PRSS22, RPS6KC1, DYNC1LI1, SLC27A6, WDR1, AKAP10, ZNF331, CD81,
IMP4, ACACB, IGFL4, SLC1A3, PIGQ, GRM4, LMCD1, MORC3, SPAG6, XIST, RALY, ATXN10, CDK5R1, SNORD25, CCDC28B, VMA21, THAP11, SNAPC2, ENSG00000272282, ENSG00000272057, ERVK3-1, AC110769.2, BLOC1S4, RN7SL3, RNVU1-28,
DERL3, NUDT18, GSPT1, CNTROB, ATP6V1G2-DDX39B, AC005523.1, NDUFA7, COA6-AS1, ENSG00000181222, CCDC47, BX539320.1, CENPF, TAGAP-AS1, DGCR8, CLOCK, HOXB9, RRP7A, DVL2, DUSP8, ENSG00000278144, LRSAM1, CIT, USP19, C11orf68, ENSG00000267022,
SDC1, SNX31, PRXL2A, ENSG00000273674, RASGRF1, ENSG00000175779, ITGA6, SH2B3, PMPCB, DNPH1, ENSG00000196096, LMO4, GPER1, CDADC1, EMC2, C9orf43, ZNF564, PGAP4, KLRK1, S100A11, EHMT1, FAM120B, MIR635, FUZ, LPP,
ANKRD42-DT, TSLP, AGAP3, TATDN3, SPG11, ERCC5, CGB2, SRRD, SRSF4, ENSG00000267140, ISCA2, TAF7L, KLHDC3, UBE2M, GMPS, NTF4, ENSG00000279691, MIR933, ANKRD17-DT, PISD, DBNL, LINC01776, ENSG00000260156, ZNF7, MRPS21,
PPA2, SEC11A, FOS, AC114271.1, UBE2G1, BARHL1, MAP7, ENSG00000198948, PPT2-EGFL8, POLL, BOLA1, SYT16, TMEM121, COL18A1, MTURN, HENMT1, SUMO1, SNORD15A, AC027243.1, PTBP2, AMPD2, MCCC2, TERF2, NAA35, AURKAIP1,
CFAP184-OT1, PTPRK, SNHG16, CCDC158, ENSG00000279881, UBE2D2, PSMA7, PABIR3, TONSL, ARRDC3, TBC1D10A, IMPA1, EIF4G1, RPL18A, GGA1, PHACTR4, LINC00355, PROSER3, ORC3, AC020905.1, NELFA, TMEM143, FNDC3A, RPL7AP47, ZNF419,
ARAP1, CCP110, GTF3C3, GADD45GIP1, DYNLL2-DT, ZNF253, FOXK1, AC002310.2, BTBD10, ENSG00000250692, STEAP2-AS1, PYY, RGS20, LOC101927588, MIR193A, SS18L2, KLHDC4, TTTY15, ENSG00000188365, STAT3, ADAMTS7, RASSF3, BRPF1, MOCS1, ID1,
NUFIP2, ENSG00000269590, AP5M1, SAXO6, SEC24C, EIF5A2, LAT, IFT20, STPG1, NUP85, RIN1, SCAND1, ITGAV, FBRS, AGPAT1, BICD1, ENSG00000122872, BNIP3, SPAG16, ZNF649, SFR1, SPATA32, ENSG00000279443, SSU72-AS1, RTL8C,
EIF1AX, SPAG1, RASL10A, SPATA31G1, LRP6, LRRC36, RNF175, ENSG00000265342, KCTD7, HEXD, SNAI3-AS1, ANGEL2, ENSG00000279014, NDC1, ZNF214, SAP30BP, ENSG00000213453, SYT7, ENSG00000258955, DTX3L, AL513211.1, CRK, NRXN1, AC037486.1, ENSG00000267144,
CLIP1, POM121L2, KIF19, AL132857.1, MPDZ, SLC32A1, AC026785.3, ORC6, DYRK1A, AARS2, ENSG00000270896, GNAI1, WDR62, CREBBP, LOC124903629, ENSG00000260870, AP003419.2, MAPK8IP2, ASTE1, TES, MMEL1-AS1, ENSG00000269469, RAB11A, KANTR, ZNF567,
DDX56, SEMA3C, ANAPC5, ZWINT, TMEM135, TTC32, ZCCHC10, RNU6-841P, AC012506.2, H3-3B, ZNF256, CORO7-PAM16, ARHGEF7, ZNF417, TAF1C, ATF2, ENSG00000273047, SLC35D4, CBFA2T2, STEEP1, ZFAND2A, ATXN7L3B, TMEM126B, IL11RA, SNX19,
VRTN, ORMDL2, ENSG00000260657, GFPT1, MGAT5B, ATXN7L3, ABHD1, GMPPB, CNOT6, AL035404.2, TM4SF1, VPS50, SCAP, LETM1, FBXL12, PGBD5, MIS18A, ARPC3, IL17RB, NEU1, PLAGL2, AC012645.4, LCLAT1, DHDH, FBXO6,
RNF146, PKIG, SALL4, AL117379.1, WASHC5, EXOC6, PRR4, ZNF496, VPS36, Z98752.4, ENSG00000234784, FAM229B, VPS16, PPP4C, MFSD11, AC012313.9, ST18, DDB1, ENSG00000279114, PHAX, DESI1, ENSG00000275646, MADD, LHX1, JKAMP,
AC007513.1, SEC23A, MYO10, AC010319.5, TMUB2, MIR3913-1, ZNF431, VGLL4, GABPB2, E2F6, TIMMDC1, ZNF35, PTDSS2, CIB1, SPATA13, ANKEF1, RANBP3, TRIM39, NOL3, ZNF608, SSPN, SQOR, AL109945.1, BRD2, MACIR,
FAM86HP, FZD5, AC016773.1, HNF1A, MDM4, ZNF25-DT, RPL23AP79, CCHCR1, INSYN2B, ENSG00000281676, LMX1B-DT, UBE2J2, EXD3, DYNLT2, MYH9, PTPRD-AS1, RSF1, ENSG00000279591, SUCO, FHOD3, AL023881.1, AC100778.3, TEKT3, SLC12A5-AS1, ENSG00000279041,
TNFSF9, ZNF629, ENSG00000258623, PNN, AL008718.2, METRNL, CCDC137, SCARNA2, FBXL9P, TRIM46, TBC1D8-AS1, EAPP, CYP2T1P, GLO1, ENSG00000254552, EMC8, TMEM101, EIF4A2, PITPNM3, DGCR2, ERBB4, ZNF18, PMS2, LINC00467, NUP88,
ENSG00000213376, UBE2S, LINC02739, SMAD1, SYBU, SMAD2, SLC4A3, POTEH, RNA5S9, C14orf93, RPS5P5, ZNF644, MIR1289-1, PIDD1, NSMCE1-DT, UBR7, AUTS2, DMPK, BORCS5, BCS1L, FDFT1, ACE, ENSG00000224063, MIRLET7A2, UBE4B,
SACK1F, AP001062.2, CTCF, C22orf39, RPS4Y1, NEU4, TEPSIN, BCL2L2, ALOX12, KNTC1, SCRT1, DDX17, TTC28, B4GALT7, RAB4A, ZNF428, MRPL30, FN3KRP, MARK1, MX1, HSD17B6, ZNF429, ARHGAP19, AL118558.3, RPL32P3,
C6orf52, LRRC61, LINC01929, ENSG00000275406, RCC1L, KCTD4, GLRA3, SLC29A2, TBCB, STRN3, MITF, PELP1, RNA5SP180, ENSG00000267375, RN7SL1, YY1AP1, PTCD2, MAT2B, ENSG00000278901, BIN3, RAB14, HACL2, ENSG00000235214, ZNF271P, AC004053.1,
PYROXD1, SIRT2, NFRKB, CALD1, RASAL1, ENSG00000273259, AK9, CCND2-AS1, AC074032.1, TTLL5, GPSM3, ADTRP, MEGF8, LAS1L, CHRD, AC128709.3, CCDC15, B9D2, ENSG00000229927, SERINC1, RGS11, Z95114.4, ENSG00000283321, ELF1, AQP3,
LGI2, ENSG00000264431, RRAS2, TRIM56, AC022916.1, SLC75A1, NUBP2, RDUR, HBS1L, HOMER3, ENSG00000283549, ENSG00000270177, CCDC170, DAPK2, CLK1, PABPC4, YWHAH, AC016027.3, RND1, SLC6A6, GID8, WDHD1, CCDC110, HSPA13, ENSG00000274086,
ALS2, H3-3A, ENSG00000250966, FSTL3, SLC35A4, KDM3B, CDKN2C, RAD1, ENSG00000237661, ARMC7, R3HDM2, BAG1, RTL10, ARMC3, NUP93, BNIPL, TTPAL, ALG1L9P, CYB5R5, POLR2J2-UPK3BL1, KSR1, CENPU, BPHL, BUD13, FKBP3,
SLC4A8-AS1, PUSL1, PLEKHM3, HIGD2B, AGPS, SLC20A1, AL732314.6, SLC2A8, GRHL2, FAH, ENSG00000272205, SLC1A2, FAM81A, ZBED5, SMAP2, RDX, NEDD8-MDP1, PIK3R1, OAZ2, DCTN5, NUP133, UNK, TUBB4B, TRIM67, PDE5A,
ENSG00000224086, ATP6AP1-DT, ARNT, ZNF436, TSC22D1, IMP3, DST, MTIF3, HSPE1, RO60, SAPCD2, PPP1R3E, FMO4, AC110769.1, TATDN2, ZNF148, ENSG00000278388, PRCP, ISG15, ENSG00000264300, THAP8, ENSG00000243501, PSMB4, AC023790.2, CRLF3,
IQCH-AS1, CLTB, RBP4, IFFO2, PFKP-DT, CFL2, DHX58, ENSG00000265574, EYA4, RAC3, CCZ1P1, CMTR2, ENSG00000270876, ENSG00000267737, TRMT6, ALG14, MECP2, SLC66A1, ENSG00000218996, AHSA1, ZFAND4, ENSG00000255663, CHCHD1, CCT4, NKAPP1,
ITGAL, RNU6-1055P, ZNF460-AS1, PDCD6, LRWD1, STX3, ENSG00000252284, TAL1, AC093620.1, RNLS, PSD2-AS1, IGSF9, PMS2CL, AL020996.1, NEDD8, AC011498.2, UACA, ARHGAP27, GBA1LP, AC008686.1, CEP290, OBI1, MTG1, SQSTM1, AC093010.2,
TRAPPC2L, EME1, LOC101929408, NDUFV2, EXOC7, BDH2, LINC02870, MIR3681HG, MAT2A, IMMP2L, PHETA1, PJVK, AC110285.5, ACAD10, WDR38, AL161937.1, PLEKHG1, KCNB1, NIT1, GPR75-ASB3, DNAJC6, SNHG31, TOB1-AS1, SPNS1, BLTP1,
NPTX1, H4C1, TRIAP1, NOTUM, SPACA1, ENSG00000226440, ZNF76, GPR176, TRNT1, TERC, PEA15, ENSG00000238249, ENSG00000225506, NOTCH3, DYNLL1, GTF2H1, CGB7, RPS14, MAPK6-DT, ENSG00000248275, BAIAP2-DT, ENSG00000273046, ST6GAL2, CAD, EWSR1,
ECEL1, TH2LCRR, ABCA1, TMEM218, SSTR5, TTLL10-AS1, ATG12, EIF2S2, CRAT, CTSB, CLDN5, AL450992.1, STIL, NEURL1, CHCHD3, SAC3D1, KHDRBS1, PRAM1, OSBPL7, OPA3, CHRAC1, EBNA1BP2, ENSG00000223745, SMC4, ENSG00000223723,
CD70, ASPHD1, NOL8, GSEC, TRAPPC5, ZNF16, RC3H2, C4orf33, KLHL25P1, C15orf61, AC026803.2, SHF, ATP8B3, ICA1L, PTGER4, BPTF, AC021016.3, ENSG00000245910, MKX, AC007881.3, ENSG00000261002, TPRG1, RPS6KB1, CCNYL6, ERG28,
MON2, AC098850.2, AC124069.1, SNORD43, ENSG00000259562, ENSG00000280233, ZNF234, ADGRE5, C2orf76, TMEM30A-DT, LIN54, SHPK, SAXO2, LAMC2, CFAP96, OCEL1, TBC1D4, FA2H, ARHGEF12, PCDHGC4, MOAP1, CTSH, NIPA2, POLB, ENSG00000273537,
CDC123, ENSG00000251508, AC008735.4, SPO11, MIR7974, CTTN, EID3, RNF7, GDE1, CHD1, RBBP5, NR2C2AP, CWC15, DICER1, SLC10A7, LINC01409, AC051619.8, ENSG00000235189, CMAS, SKP2, FAM86B3P, ENSG00000255443, RASAL2, KRR1, PAOX,
ENSG00000205534, ENSG00000267604, CCDC136, ENSG00000267110, ZNF473, METTL22, FTHL17, CSTF2, ENSG00000250600, RNU6-1329P, VILL, RPL30, RHBDF2, TNFRSF21, MTHFD2L, PSMA1, C2orf92, ZNF510, ADPRM, EEF2K, GRIA2, NIF3L1, ZBTB7B, ATP1B1, MLEC,
TMED9, SEL1L3, RRP9, PPM1M, FHL2, MIR126, WDR13, AC090607.5, ATM, HIF1A, MT1X, ATP5F1B, RIOK3, ENSG00000228933, CCDC124, TDRD12, MPI, MORC1, RORA-AS1, CTDP1-DT, SLC3A2, ABCA5, MORN4, OOEP, AAR2,
FAM3A, PGF, AC040977.1, KIF20A, ENSG00000267740, EIF2AK2, IL13, GCC1, DMKN, ENSG00000240477, FMNL1-AS1, PDS5B, BNIP1, MLLT1, AC125603.1, LINC01504, AL133481.1, RETSAT, AK6, INPP5E, PPP1R3B, AC013726.1, ERP27, AL645941.1, ZNF521,
DUBR, COQ8B, MRPS28, TMEM240, POP5, ANAPC13, DARS2, UTP14A, NUBP1, OMA1, PRPF40A, ADIPOR2, TRMT61B, TMED1, TMF1, APBA1, RPH3AL, ARNT2, QRFP, SAMD3, SETD1A, ENSG00000261886, MSTO1, ANXA6, CTDSP2,
NDUFB2-AS1, ENSG00000258728, METTL21A, AMOTL2, TEX2, CD46, AC017100.1, ENSG00000169084, CCDC191, GDI1, TRIT1, RMDN2, CPNE2, SLC39A11, AP005482.3, DUSP10, NEK9, ZAP70, GRAMD4, SNRPB2, MPHOSPH9, ENSG00000228782, RP1, ENSG00000245662, ERLEC1,
TNK1, ABCA17P, ADK, PLAA, ATP5F1D, C11orf65, GFRA3, TMX2-CTNND1, ENSG00000237646, EXOSC1, ARHGAP21, ADSL, NUP43, C17orf67, ENSG00000282836, FAM78A, PKP4-AS1, MAPT, TFIP11, INO80B-WBP1, TARS1, SELENOO, MAD2L1BP, HCP5, NAF1,
FAUP3, DIDO1, RPL6, ERRFI1, ENSG00000267422, LINC01485, RABL6, ENSG00000227492, RNU5B-1, FAM86KP, PPM1H, AC005520.5, TRIP12, VPS13B-DT, SNHG8, SEC14L1, AL049874.3, RPL7P50, ISM2, FBL, ENSG00000233695, ENSG00000217950, SULT2B1, FAM168B, DGKA,
PRICKLE3, SRSF11, LRPPRC, ENSG00000258691, B3GALT9, VIM-AS1, ODAD3, SP6, RN7SL521P, ZNF410, TMEM170B, ENSG00000260806, BLMH, DACT3, PCNX3, GLYR1, SPEF1, TLR1, MRO, MYL6B, ALKBH3-AS1, RNU6-9, AC015802.4, ENSG00000256083, ENSG00000280187,
TJP1, ENSG00000272752, STAG3L3, ELOBP2, AL022157.1, TAPBP, ZNF682, FAM21EP, LOC101927661, KCNK10, ELP1, SF3A3, HINFP, MASP1, RTKN, SEC22A, DOC2A, RGS4, S100A13, ENSG00000279140, LINC01275, XPR1, ARHGAP4, DENND2A, LINC01089,
DMD, ENSG00000270149, AL021878.2, FANCI, COMTD1, SPATA41, KRT5, EPS8L1, BIRC7, TTC8, IRX2, ENSG00000279631, AC138207.4, ENSG00000235790, BCL7B, LOC105372165, HMGB2, STON2, PPP1R2C, MIR548X2, DOCK10, SERPINA1, TLCD5, SNAPC4, ENSG00000238287,
AL009181.1, PKN1, C6orf120, DNAAF1, MRPS23, CT75, CENPL, ZNF778-DT, MIR23A, MCM3AP, PPP1R26, ISY1, YES1, GXYLT2, TRAF2, SNRPC, RIMKLA, ZNF669, GTF2H3, KLHL11, ABCB7, CEP97, THEM4, ITGB2, AL139384.2,
AC064807.3, HAVCR1, PPP3CB, RNASET2, ZFP37, FHL1, MIRLET7I, OGFRL1, ENSG00000283494, COX4I2, TRAPPC2B, POLR3D, INTS3, KCNK15, ENSG00000271888, PAXBP1-AS1, ARHGEF39, SLK, PHPT1, GOT2, AC107993.1, MTERF3, AC020611.2, SF1, MBTPS2,
ZNF260, ZKSCAN1, TRMO, SERP1, LMNB2, IKZF5, RPS20, LIMS2, ZNF770, LYRM2, HELZ, ENSG00000280161, SUCLG2-DT, TPPP, PPP2R1A, EVX1, HHAT, RABGEF1, DDX10, FBXO7, BRAP, ENSG00000232874, ENSG00000282206, SLC39A1, RRM1,
ENSG00000140650, RN7SL371P, CHD9, MUC12-AS1, ARHGEF4, GABBR2, DDX59-AS1, CAND2, KLHL26, APC2, AMPH, XIAP, LINC02936, ABCC4, ZNF683, TPD52, TPI1P2, PKD1P6, GUSBP2, TPRG1L, TUBB8, NSA2, AL645939.4, ZNF394, ENSG00000231937,
ZNF614, H2BC15, RAD51AP1, HJURP, ENSG00000260159, GS1-24F4.2, ENSG00000258130, MIR4453HG, DEPDC1, POLH, LCDR, ARHGAP26, ZNF106, STX16, RPL38, AC019197.1, ENSG00000223508, DNAJC14, PCSK7, MIR3912, DDX39B-AS1, AL118522.1, TASOR2, FBXO4, PRODHLP,
PRSS27, S100A6, SLC37A4, CEP104, AL139035.1, LAMTOR2, ZPBP2, PPP1R27, MEF2C-AS2, HAUS6, MTX3, LINC02984, TENM4, BRSK1, ARMCX2, NPFFR1, RNF207, ZNF101, GRIN3B, FAM167A, GNMT, HOGA1, MIR9-3HG, EPN3, SUCLG1,
USP37, CADM2, HS6ST1, KMT2D, FANCM, AL139288.1, OGG1, KDM7A-DT, RALGPS2, VPS9D1, CCNE1, DENND1C, RAB40C, AC090844.2, TMEM183A, DENND6A-DT, GALNS, EXOSC10, LYSMD4, REV1, CYP51A1-AS1, SLC9A3-OT1, SND1, RPS10, NKAP,
ENSG00000253618, PSMD13, RAN, UTP11, LSM1, EFCAB6, GSTCD, MCMDC2, GLRX5, SLC9A7P1, AC005618.2, TAF9B, ATXN7L2, FHIP2A, MAGED1, DHX15, TBC1D23, CYP11A1, DAZAP1, TTLL13, TNFRSF1B, ENSG00000255513, VPS13C, ARMC10, ENSG00000226900,
NPR3, HSPA2, CHGB, COX14, ENTPD4, ENSG00000279879, DDX19A, TCAM1P, ENSG00000249898, SLC39A13, WDR35-DT, C16orf95, SERPINA11, TCEA2, HSPB6, TUBA4A, ENSG00000224157, NT5DC2, ENSG00000273654, PLAUR, LOC101927344, PALB2, PPP1R15A, TLE3, MMUT,
ANKRD36BP2, AC123768.2, MRM2, EPG5, CCDC34, EIF2B4, ENSG00000231584, TSTD2, TBPL1, AP000781.1, ADAMTS16-DT, CCDC83, TMEM185B, CPEB2-DT, CFB, CNOT3, EPB41L5, ENSG00000277511, MLF2, PAK1IP1, CC2D2A, STX17, MED31, MIER2, PDLIM5,
CACUL1, SNAP47, ENSG00000273167, PGK1, ZC2HC1A, AL031668.1, BRCC3, TMEM220, TM2D3, NALT1, MRPL13, SPRED1, DLST, ENSG00000271040, MIR4734, GOLPH3, ADCY6-DT, ENSG00000268133, PABPN1, ENSG00000228265, GCLM, RAB1B, BMP8B, PMF1-BGLAP, SOX6,
AC021491.1, ENSG00000253172, HPCAL4, ALAD, LRRN2, AC098614.1, ENSG00000249773, FAM219B, SLC25A23, CRYGD, SRP19, LBX1-AS1, ITGB3BP, PJA2, B4GALT6, NBPF19, DNAJB2, DENND4A, IGHMBP2, CFAP263, GFM1, PHKA2, NDUFAF1, ENSG00000235371, PRDM10-DT,
ROMO1, AC025283.2, AL353803.4, ENSG00000255292, EPM2A-DT, CLHC1, DNAJC4, CHD2, PRKCB, LINC01664, HERC6, LOC124902860, ATP5MF-PTCD1, PSMA2P3, CTDP1, HNRNPA1, PMPCA, AC004803.1, P2RX6, UQCC6, LINC03016, PREX2, WSB1, CBX4, MRFAP1L1,
NDUFS2, AC079610.1, ARHGAP5, HMG20A, ZNF326, NFKBID, ATG16L1, ARHGDIB, CHLSN, HSBP1, SYNGR4, TRPM4, MTHFS, ENSG00000280132, ENSG00000243024, TEC, KCNN4, RTBDN, UQCC4, FAABTP, PAX8, WDR81, TAOK3, DDX25, FTO,
ELOVL4, UBE2I, ACTR3C, CHD4, AP2M1, SPIN1, PKD1-AS1, RIMS4, IDE, SUGT1-DT, MXRA8, DPP8, RNF227, RNF213-AS1, WDR47, EGILA, ENSG00000271275, PWWP3A, TRIM13, ZNF782, PALM, FBXO8, PRMT6, COMMD5, ENSG00000245694,
GDI2, PDE4C, CDT1, RABAC1, NUP62, KCNJ16, BCL9, FBXO11, FCF1P4, ELAPOR1, THUMPD3, CDR2, ENSG00000280311, ENSG00000237126, OOEP-AS1, ZNF169, STXBP3, LARS1, IGFBP3, ENSG00000274760, WDR26, ZBTB41, BCL6, ZNF518A, RBM15-AS1,
COQ6, GHR, ENSG00000251322, ADO, MITD1, CTNNAL1, AC114489.1, LYRM7, FGD5-AS1, CCDC102A, ZNF568, ARHGEF26-AS1, OSCP1, KCNJ13, RNASE11, TNPO2, RHOBTB1, SRSF5, DPF2, CDK5RAP1, CASC11, CUL7, KLHL5, CDC45, FLT4,
TMEM45A, MFSD6L, ST3GAL2, EIF3I, SCFD1, LLGL2, HIRIP3, VMAC, POMZP3, ENTPD3-AS1, AC092720.1, LEMD2, HROB, MGAT4B, GNAO1-DT, KCNAB1, MIR5588, MPDU1-AS1, NDUFB3, KAT7, ENSG00000283663, FTSJ3, FBXL16, NME9, TCF3,
FUNDC1, STMN3, SCN8A, CDH23, YWHAE, MBD6, MAGI2-AS3, SLC35E2B, SOCS5, COXFA4L2, MEF2A, SOX8, WDR27, ARNT2-DT, DEPTOR, CHUK, TXNDC11, MTERF1, CGAS, CENPO, DSN1, PIP5K1C, APIP, UPRT, MYOM3,
ENSG00000271576, NIFK, ZNF527, ELP5, KMT2C, MRPS18B, AC027243.2, ZNF221, CDKL3, DRAP1, ENSG00000228917, AC008735.2, EDIL3, HSF4, OARD1, GNAI2, ACTR10, LOC100421257, DUSP11, PDZD7, IRF2-DT, RHBDD2, AC010980.1, PHLPP1, COG2,
ACTBP14, PTGR2, TVP23B, NES, TMEM237, CDC14B, TEX38, LINC00680, DHRS12, AC108673.2, DEUP1, ENSG00000279495, ASZ1, SNHG20, C3orf18, CTBP1, E2F7, ENSG00000281010, STAU2, YIPF5, OSBPL9, VIPAS39, RPL27A, CDK8, PHB1,
ENSG00000279840, PRDX3, PSEN1, ENSG00000258924, ATP6V0A4, PTPN14, ENSG00000253133, ENSG00000227543, SLC26A5, ARHGEF10L, TSFM, RARS2, ARID5A, CCRL2, NATD1, MAML1, RAB3D, SAP30-DT, ENSG00000249572, CGGBP1, U4, AC134772.1, DMTF1-AS1, SLC38A5, POLR1A,
TRPC1, RNF5, ZNF211, PHACTR1, PDE8A, TOP1MT, GAR1-DT, GLB1, ENSG00000232065, RNU6-1248P, PEX11G, TM2D1, ZNF248, MECR, PHAF1, ENSG00000203414, PPME1, ENSG00000277830, AL353708.1, TNKS, AP4B1, CDKN2D, TECPR1, SMAGP, TZMP1,
AC135178.4, MIR4674, C3AR1, HOXB5, DSG2, ANHX, MYH7B, METTL4, CWF19L2, FBXO15, SPTY2D1, AGFG1, GPT2, RXRB, SMC2, CRYZL2P, MIR6860, ENSG00000268107, SERPINE1, ENSG00000224358, RMND1, ENSG00000279781, LRAT, DNAH2, UTY,
ISM1, ENSG00000223485, KBTBD11-AS1, RAB22A, ENSG00000229155, CXCL2, MIR3170, PRPF18, ENSG00000272384, PTP4A1, RBM25, SMAD3-AS1, FRMD3-AS1, TAF12, ENSG00000267120, FAM120AOS, PRDM6-AS1, SIPA1, ANXA11, NDUFA10, NEK2-DT, HPF1, MTHFD2, SZT2, RBMXL2,
RBM20, UBR1, AC006238.1, LCMT1, GDF6, AHI1, DLGAP4-AS1, PIN1, MCM5, ZNF596, NAE1, KRT18, MAP1LC3A, MTFR2, HLX, RAB11FIP2, ETFB, AC009522.1, PCGF2, APBB1IP, ENSG00000244153, BCAS4, ENSG00000267532, RIC8B, NME4,
PLEKHJ1, PGBD2, INPP5B, STARD7, ZNF561, ENSG00000268869, SEPTIN10, ATP6V0A1, EXOC5, TOMM6, MACO1, TMCC1, AC008667.3, AC093249.2, ZFAS1, ENSG00000263146, SLC25A20, CTNND2, MCMBP, FKBP9, RWDD1, CETN3, TMCO5A, LASP1, ZNF318,
ENSG00000250629, KGD4, ENSG00000200084, STMP1, MELK, ZNF497, ENSG00000224032, HAT1, AXL, ENSG00000272721, ANKMY1, LINC00547, SURF4, FGD1, GPATCH2L, ENSG00000260420, ZNF843, AC132872.1, LSM14B, LINC02532, NOAZFP, ZNF526, R3HDM4, TAF13, DCUN1D5,
WDR91, UBE3A, FRG1CP, CGB1, TSPAN4, CEMP1, OLMALINC, ZKSCAN4, RAB6C-AS1, ENSG00000206417, RUSF1-DT, ENSG00000249085, ATP5MK, NDUFV1-DT, LRBA, TRAFD1, SH3GL1, SUPV3L1, ETFA, CARD8, CD2BP2, PPP1R42, AK4, ENSG00000276609, BTG2,
CCDC88B, SPICE1, TMEM70, ENSG00000271443, SLC25A24, CPPED1, UFSP1, PCM1, MED21, ENSG00000249679, RASAL2-AS1, WNT3, AL592424.1, CAV2-DT, AKR7A2, ENSG00000245970, SLC2A9, LIPC, LDAH, CEBPB-AS1, METTL17, FNTA, SNCAIP-AS3, HIF1AN, SGCE,
LOC100128770, MFN2, CDC42EP1, ARHGEF33, RPTOR, PHF13, PSMD10, C20orf96, DDX19A-DT, ENSG00000177738, DNAJC16, C6orf89, CRTC2, TAF6, FICD, PGCKA1, FTX, CPED1, ANO7, COXFA4L3, LINC03009, RNF113A, MIR4665, AC133552.5, ZNF547,
TMEM178A, HEATR4, POM121C, EEF1AKMT2, ATR, SLC1A5, ARPIN, PTBP3, RHBDD1, PEBP1, RICTOR, DNAJC19, ZMAT1, EEA1, LINC03100, ZNF484, ENSG00000258674, NFKBIB, HSD17B7, LOXL2, MIR3124, ENSG00000224093, CCT6B, UBL5, ATXN7L1,
LITATS1, KIF9, LRCH1, TPBG, GDF11, SDK1, PANK4, TMEM254, RBM26-AS1, AC090617.2, MIR132, LRRC78P, TULP2, ENSG00000230899, ITSN2, ENSG00000257252, SPINK2, DYNC2H1, ZNF284, DBF4B, PARL, ENSG00000244619, TMEM60, SLC22A4, PIWIL4-AS1,
FZD8, MIDEAS, SNHG7, ENSG00000261514, PRSS36, ENSG00000236773, CRACR2B, ENSG00000215477, LINC01431, SELENOM, AC116036.2, CIPC, AP3M2, PCDHA11, KDM8, SPATA12, GNPNAT1, MCPH1-DT, HNRNPH2, PTGR3, RABL2B, URI1, PLXDC1, SNORD114-23, DNAJC27-AS1,
RNU6-1276P, AL353708.3, AC025442.1, ATL1, ZP1, ENSG00000251604, NIBAN1, NEMP2-DT, SNORA48, SKIC8, WDR4, ENSG00000280440, ABHD18, LOC107984643, LRRK1, NGRN, IDH3G, ATMIN, FANK1, MIR4449, ENSG00000231856, TRMT2A, GTF2F2, EPS8L2, ETS1,
TBC1D31, ZC3H13, ALKBH2, AF186192.3, ENSG00000249738, MANSC1, NUDT21, PLEKHA7, ARHGAP40, ULK3, ELAVL2, TNFRSF4, RITA1, ENSG00000255968, PIK3CA-DT, ZHX2, EIF3D, MST1L, NKIRAS1, RASSF3-AS1, SENP2, ZNF438, MRPL33, CNTD1, MSRB1,
ENSG00000228589, TGM2, JMJD8, DCLK1, MMP9, CHFR, ENSG00000224677, LOC101928053, RNU6-964P, DBN1, GLB1L, DYRK3, HAUS8, CRISPLD2, AC108134.2, PDE9A, PNPLA5, ENSG00000256966, Z95114.1, TMC7, ENSG00000250159, OXTR, PSENEN, MIR193BHG, HEATR5A-DT,
CARHSP1-DT, ENSG00000283430, ALG11, ENSG00000267278, SRRM1, MIR5191, PYROXD2, TRAPPC4, TSC2, SEMA6D, MIR7155, SACM1L, PACSIN2, TFAP2A, SMIM14-DT, ACOT9, RBM4B, FDPSP9, MIR5188, NPAS3, RUNDC1, RBM15B, MIR155HG, SLC5A3, NLGN2,
TPH2, XPOT, ADAMTS10, ENSG00000214347, CLN8, ZNF710, C5orf22, YPEL2, H1-4, XRCC4, GSTK1, ERMARD, IK, MKRN1, HRAT17, MAP3K13, MCRS1, ENSG00000275198, HARS1, HAUS2, MYO1E, PCDH1, CYP20A1, PDCD2, PSMD9,
RPL26L1-AS1, PHACTR3, POLR1E, ACAT2, COQ5, ENSG00000273049, MFAP3, IRGQ, KCTD21-AS1, CLIP3, ZFAND2B, INPP5D, FAHD2A, GPN1, UQCC1, RAPGEF2, ENSG00000229694, GTF2H2C, ABCC1, EXOSC5, APOLD1, DDR1, PTPN12, MTNAP1, EXD1,
HERC3, FKBPL, FZR1, AMMECR1, LHX2, MEGF6, DYRK1B, CRLS1, PROC, ENSG00000275559, SERINC4, ZFY, LNP1, RPL23AP77, GANC, PTPN22, NKIRAS2, TAFA2, PXT1, ENSG00000213204, HEY2-AS1, SMPD3, SCO1, HOXD10, MTMR1,
DNAH5-AS1, INHBE, USP43, TBC1D12, TALDO1, ATG4D, RNA5SP429, OR7E14P, RNU6-638P, DNAJB11, ZNF286A, CA7, ENSG00000264538, KXD1, POMK, SMARCD3, TAF1D, LOC124900637, GCC2, VASP, GDAP2, PFKFB2, TRUB2, STXBP2, IFIT2,
ENSG00000278999, CHPT1, AL034349.1, IL1R1, MTLN, PPP2R3C, FMR1-AS1, NTHL1, COX8A, PRKCZ-DT, ANKRD50, SMG1, ENSG00000263884, ANGPTL8, OTUB1, TRIM5, ARL8B, ZNF100, ARL5A, MRNIP-DT, FAM76A, NRIP1, THRAP3, FGD4, NALCN,
TBC1D25, MYLIP, DCAF1, NMUR1, PAIP2B, FGF8, AC010973.2, ENSG00000255883, TLE1, RBM48, AC025171.5, PRMT7, MRPL53, AL158211.3, CCDC38, ENSG00000245059, ACTMAP, RBKS, SDAD1P1, POLR2J4, ZFHX2, NUP35, ARRDC1-AS1, CNPY4, CIMIP6,
SMKR1, CYP4F36P, NPW, AMDHD1, SEZ6L2, PRMT1, ENSG00000235910, KNSTRN, BLOC1S1, EEF2KMT, LOC124902280, DPH3, CXorf66, NFKB2, NFAT5, WEE2-AS1, CALM2, JOSD2, PSMC2, PROM2, LUC7L2, NEURL4, RPAIN, MIR1538, TSLIG3C,
KYAT3, ATIC, CFAP58-DT, AC005746.2, YAE1, NDUFS4, UBE2B, AC003965.2, ENSG00000256206, STMN1, MTPN, BBS4, MRPS11, ENSG00000276087, CCDC22, SGSM3, ELP2, ENSG00000279859, TFIP11-DT, PPP1R7, SHROOM3, STK11, B4GALT4, TMEM167B, RNVU1-3,
IKBKB, TEX41, NFS1, TUT4, CNOT1, PHF3, PKNOX1, ENSG00000235280, HSPA12A-AS1, FCRLB, TMEM150B, TARBP2, ENSG00000264845, INTS4, AC104532.2, ENSG00000229715, RNF24, CERS5, SMARCE1, HARBI1, ENSG00000230530, ENSG00000244086, CP, ENSG00000236617, AL662884.1,
ENSG00000254333, DCK, MIR100HG, CSGALNACT2-DT, MAN2B2, ABCA10, ENSG00000269026, LINC01637, IFT70B, CEND1, PLRG1, ATG13, AL357033.3, POFUT2, EEF1G, RPL26L1, LINC02274, GTF3C2, ENSG00000234535, PICALM, AC009107.1, MED29, DLC1, LINC02098, KLHL27,
ZNF8-DT, NEURL3, MED10, RNASEH1, ZFAT, OSGEPL1-AS1, NFYC, ESR1, GTF2A1, AL109614.1, MIR149, NAGLU, ATP8B1-AS1, PFDN2, ZNF225, TMEM161B-DT, RPH3A, MOB3B, ILRUN-AS1, TRAPPC3, BBS5, CFAP70, AC007493.2, VAMP7, XTBD1,
MRPS9-AS1, ZNF785, PPM1B, ENSG00000258666, CABP7, AP001432.1, TOLLIP, TPX2, ENSG00000262352, MOGAT3, MIR4688, LOC124900457, OS9, FAAP100, IST1, VPS13D, MRPS14, ENSG00000226853, SOCS3-DT, VCF1, BAALC, ST13, PRR23C, CLCN3, RHOF
